Organism: Homo sapiens
Source: HGNC gene groups

Members (9):
- CARNMT1 (carnosine N-methyltransferase 1)
- LCMT1 (leucine carboxyl methyltransferase 1)
- METTL18 (methyltransferase 18, RPL3 N3(tau)-histidine)
- METTL9 (methyltransferase 9, His-X-His N1(pi)-histidine)
- NTMT1 (N-terminal Xaa-Pro-Lys N-methyltransferase 1)
- NTMT2 (N-terminal Xaa-Pro-Lys N-methyltransferase 2)
- PCMT1 (protein-L-isoaspartate (D-aspartate) O-methyltransferase)
- PCMTD1 (protein-L-isoaspartate (D-aspartate) O-methyltransferase domain containing 1)
- PCMTD2 (protein-L-isoaspartate (D-aspartate) O-methyltransferase domain containing 2)

Further genes annotated to more specific terms (29):
EEF1AKMT1, DOT1L, HEMK1, VCPKMT, PRMT3, EEF1AKMT3, EEF1AKMT2, CARM1, EEF1AKMT4, ATPSCKMT, METTL21C, PRMT8, METTL21A, PRMT6, ETFBKMT, PRMT2, PRMT5, METTL22, METTL13, PRMT9, EEF2KMT, ANTKMT, METTL23, PRMT1, CAMKMT,
PRMT7, CSKMT, NDUFAF7, HEMK2

Gene group: 7BS protein methyltransferases
Identifier: HGNC group 2058
Parent terms: subgroup of Seven-beta-strand methyltransferase motif containing
Child terms with annotated genes: 7BS protein lysine methyltransferases (16); 7BS protein arginine methyltranferases (11); 7BS protein histidine methyltransferases (3); 7BS protein glutamine methyltransferases (2)
